# negative regulation of prostaglandin biosynthetic process

Organism: Bos taurus
Source: Gene Ontology annotations
Aspect: biological process
Evidence codes: IEA electronic annotation

Any process that stops, prevents, or reduces the frequency, rate or extent of the chemical reactions and pathways resulting in the formation of prostaglandin.

Genes annotated directly (1):
- SIRT1 (sirtuin 1): involved in, IEA

Identifier: GO:0031393
Synonyms: down regulation of prostaglandin biosynthetic process; down-regulation of prostaglandin biosynthetic process; downregulation of prostaglandin biosynthetic process; negative regulation of prostaglandin anabolism; negative regulation of prostaglandin biosynthesis; negative regulation of prostaglandin formation
Parent terms: is a regulation of prostaglandin biosynthetic process; is a negative regulation of fatty acid biosynthetic process
Regulates: negatively regulates prostaglandin biosynthetic process
